Organism: Rattus norvegicus
Source: Alliance of Genome Resources disease annotations
Evidence codes: IEA electronic annotation

Associated genes (1):
- Rfx7 (regulatory factor X, 7): implicated via orthology, IEA based on RFX7 (Hsa)

Disease: autosomal dominant intellectual developmental disorder 71 with behavioral abnormalities
An autosomal dominant intellectual developmental disorder characterized by global developmental delay with hypotonia, speech delay, and variably impaired cognitive development that has material basis in heterozygous mutation in the RFX7 gene on chromosome 15q21.
Identifier: DOID:0061044
Synonyms: autosomal dominant intellectual developmental disorder 71; MRD71
Parent terms: is a autosomal dominant intellectual developmental disorder
